Organism: Drosophila melanogaster
Source: FlyBase gene groups

Members (15):
CG17646 CG5853 CG9664 CG4822 CG3164 Atet E23 CG9663 CG11069 CG32091 CG31689 CG31121 st bw w

Gene group: Abcg atp-binding cassette transporter subfamily (ABCG)
Identifier: FBgg0000540
Parent terms: subgroup of Atp-binding cassette transporters (ABC-T)
